# trans-synaptic signaling by endocannabinoid

Organism: Mus musculus
Source: Gene Ontology annotations
Aspect: biological process
Evidence codes: IEA electronic annotation

Cell-cell signaling in either direction across the synaptic cleft, mediated by an endocannabinoid ligand.

Genes annotated directly (2):
- Cnr1 (cannabinoid receptor 1): involved in, IEA
- Cnr2 (cannabinoid receptor 2): involved in, IEA

Further genes annotated to more specific terms (3):
Fabp5, F2r, Dagla

Identifier: GO:0099542
Parent terms: is a trans-synaptic signaling by lipid
Child terms with annotated genes: retrograde trans-synaptic signaling by endocannabinoid (3); trans-synaptic signaling by endocannabinoid, modulating synaptic transmission (2)
